Organism: Homo sapiens
Source: miEAA, miRWalk GO mature

microRNAs (38):
hsa-let-7a-5p hsa-let-7b-5p hsa-let-7e-5p hsa-miR-1-3p hsa-miR-100-5p hsa-miR-103a-3p hsa-miR-10b-5p hsa-miR-122-5p hsa-miR-124-3p hsa-miR-125a-5p hsa-miR-125b-5p hsa-miR-1260b hsa-miR-128-3p hsa-miR-130b-3p hsa-miR-148b-3p hsa-miR-150-5p hsa-miR-155-5p hsa-miR-16-5p hsa-miR-183-5p hsa-miR-192-5p hsa-miR-193b-3p hsa-miR-200c-3p hsa-miR-205-5p hsa-miR-20a-3p hsa-miR-21-5p
hsa-miR-215-5p hsa-miR-22-3p hsa-miR-223-3p hsa-miR-24-3p hsa-miR-26b-5p hsa-miR-30a-5p hsa-miR-335-5p hsa-miR-370-3p hsa-miR-590-3p hsa-miR-615-3p hsa-miR-7-5p hsa-miR-877-3p hsa-miR-93-5p

microRNA set: GO0007422 peripheral nervous system development
